Organism: Homo sapiens
Source: DisGeNET, all sources
Class: Neoplastic Process

Score 0.1 to 0.3 (6):
ANXA1, APOA1, CCND1, CCND2, PLA2G4A, PTGES

Score below 0.1, mostly text-mined (1):
FGFR3

Disease: Transitional Cell Neoplasm
UMLS: C0334265
